Disease: Carpenter syndrome
Species: Homo sapiens
Database: Rat Genome Database disease ontology annotations
Description: An acrocephalosyndactylia characterized by craniosynostosis, acrocephaly, obesity, syndactyly and polydactyly.
Identifier: DOID:0060234
Synonyms: ACPS 2; ACPS II; acrocephalopolysyndactyly type 2; acrocephalopolysyndactyly type II
Parent terms: is a acrocephalosyndactylia; is a syndrome
Child terms with annotated genes: Carpenter syndrome 1 (2); Carpenter syndrome 2 (1)
Evidence codes: EXP inferred from experiment; IAGP association of genotype and phenotype; ISS sequence or structural similarity

Genes annotated directly (2):
- MEGF8 (multiple EGF like domains 8): EXP from CTD; IAGP from ClinVar; ISS from MouseDO
- RAB23 (RAB23, member RAS oncogene family): EXP from CTD; IAGP from ClinVar; IAGP from ClinVar PMID:16199547; 4 more

Further genes annotated to more specific terms (1):
- BAG2 (BAG cochaperone 2)
